InterPro Predicted Protein Domain Annotations
Organism: Homo sapiens
Source: Harmonizome
Protein domains predicted for gene products based on sequence similarity to known domain signatures

## Zinc finger, C2H2, LYAR-type
Genes: LYAR

## cAMP-responsive element-binding protein 3-like protein 4
Genes: CREB3L4

## Ribosomal protein L1/ribosomal biogenesis protein
Genes: RPL10A, RSL1D1

## Cellular repressor of E1A-stimulated genes (CREG)
Genes: CREG1, CREG2

## Glycoside hydrolase, family 27
Genes: GLA, NAGA

## Pianissimo family
Genes: RICTOR

## Membrane-associated guanylate kinase, WW and PDZ domain-containing protein 1
Genes: MAGI1

## PBS lyase HEAT-like repeat
Genes: DOHH

## Phosphatidylinositol 3-kinase, Vps34 type
Genes: PIK3C3

## Annexin, type I
Genes: ANXA1

## Ribosomal protein L13, eukaryotic/archaeal
Genes: RPL13A

## Alpha amylase
Genes: AMY1A, AMY2A, AMY2B

## DNA polymerase alpha catalytic subunit
Genes: POLA1

## UDP-glucuronate decarboxylase N-terminal
Genes: UXS1

## Glutamyl-tRNA(Gln) amidotransferase A subunit
Genes: QRSL1

## Melatonin receptor family
Genes: GPR50, MTNR1A, MTNR1B

## Actin-like protein 7B
Genes: ACTL7B

## DNA repair protein Rad50, eukaryotes
Genes: RAD50

## Glycerate/sugar phosphate transporter, conserved site
Genes: SLC37A4

## Membrane-anchored ubiquitin-fold protein, HCG-1
Genes: UBL3

## Small muscular protein Chisel
Genes: SMPX

## Glucose transporter, type 3 (GLUT3)
Genes: SLC2A14, SLC2A3

## Zinc finger, C2HC5-type
Genes: TRIP4

## Ferritin, conserved site
Genes: FTH1, FTHL17, FTL, FTMT

## Sas10 C-terminal domain
Genes: UTP3

## Putative transmembrane protein precursor
Genes: TMEM129

## Octamer-binding transcription factor
Genes: POU2F1, POU2F2, POU2F3

## Molybdopterin synthase sulfur carrier subunit
Genes: MOCS2

## B3/B4 tRNA-binding domain
Genes: FARSB, LRRC47

## Mitochondrial inner membrane translocase complex, subunit Tim23
Genes: TIMM23

